# Radiotherapy

Organism: Homo sapiens
Source: Enrichr library PheWeb 2019
Set type: genes mapped to variants associated with a trait
Resource: http://pheweb.sph.umich.edu/

Genes (20):
- CDH18 (cadherin 18)
- CSMD3 (CUB and Sushi multiple domains 3)
- CXCL12 (C-X-C motif chemokine ligand 12)
- CYB5A (cytochrome b5 type A)
- DCLK2 (doublecortin like kinase 2)
- DGCR2 (DiGeorge syndrome critical region gene 2)
- DSPP (dentin sialophosphoprotein)
- HAS2 (hyaluronan synthase 2)
- HPCAL1 (hippocalcin like 1)
- KCNV1 (potassium voltage-gated channel modifier subfamily V member 1)
- NRXN1 (neurexin 1)
- OLFM4 (olfactomedin 4)
- PCDH20 (protocadherin 20)
- PDE10A (phosphodiesterase 10A)
- PHOSPHO1 (phosphoethanolamine/phosphocholine phosphatase 1)
- PRMT6 (protein arginine methyltransferase 6)
- RNF150 (ring finger protein 150)
- SLC7A10 (solute carrier family 7 member 10)
- TRANK1 (tetratricopeptide repeat and ankyrin repeat containing 1)
- ZNF521 (zinc finger protein 521)
